# regulation of microtubule polymerization or depolymerization

Organism: Bos taurus
Source: Gene Ontology annotations
Aspect: biological process
Evidence codes: IBA biological aspect of ancestor; IEA electronic annotation; ISS sequence or structural similarity

Any process that modulates the frequency, rate or extent of microtubule polymerization or depolymerization by the addition or removal of tubulin heterodimers from a microtubule.

Genes annotated directly (9):
- GAS2L1 (growth arrest specific 2 like 1): involved in, IBA
- GAS2L2 (growth arrest specific 2 like 2): involved in, IBA; IEA
- MAPRE1 (microtubule associated protein RP/EB family member 1): involved in, IBA
- MAPRE2 (microtubule associated protein RP/EB family member 2): involved in, IBA
- SKA1 (spindle and kinetochore associated complex subunit 1): involved in, ISS; IBA
- SKA2 (spindle and kinetochore associated complex subunit 2): involved in, ISS
- SKA3 (spindle and kinetochore associated complex subunit 3): involved in, ISS
- STMN2 (stathmin 2): involved in, IEA
- STMN4 (stathmin 4): involved in, IEA

Genes annotated directly: involved in, IEA; IBA (5):
F1N1C2, STMN3, STMND1, STMN1, A0A3Q1LQQ1

Further genes annotated to more specific terms (44):
- CKAP5 (cytoskeleton associated protein 5)
- SLAIN2 (SLAIN motif family member 2)
- CAMSAP2 (calmodulin regulated spectrin associated protein family member 2)
- INPP5J (inositol polyphosphate-5-phosphatase J)
- MAP1B (microtubule associated protein 1B)
- SPAST (spastin)
- SNCA (synuclein alpha)
- PAK1 (p21 (RAC1) activated kinase 1)
- ANKRD53 (ankyrin repeat domain 53)
- GBA2 (glucosylceramidase beta 2)
- CLIP3 (CAP-Gly domain containing linker protein 3)
- KATNB1 (katanin regulatory subunit B1)
- CLASP2 (cytoplasmic linker associated protein 2)
- MAP1A (microtubule associated protein 1A)
- ABL1 (ABL proto-oncogene 1, non-receptor tyrosine kinase)
- NAV3 (neuron navigator 3)
- TOGARAM1 (TOG array regulator of axonemal microtubules 1)
- CKAP2 (cytoskeleton associated protein 2)
- CLASP1 (cytoplasmic linker associated protein 1)
- TBCD (tubulin folding cofactor D)
- CDK5R1 (cyclin dependent kinase 5 regulatory subunit 1)
- BMERB1 (bMERB domain containing 1)
- FKBP4 (FKBP prolyl isomerase 4)
- TUBB4A (tubulin beta 4A class IVa)
- ARHGEF2 (Rho/Rac guanine nucleotide exchange factor 2)
- ARL2 (ADP ribosylation factor like GTPase 2)
- SPEF1 (sperm flagellar 1)
- APC (APC regulator of WNT signaling pathway)
- AKAP9 (A-kinase anchoring protein 9)
- CIB1 (calcium and integrin binding 1)
- MAPRE3 (microtubule associated protein RP/EB family member 3)
- TAOK1 (TAO kinase 1)
- AURKB (aurora kinase B)
- TTBK2 (tau tubulin kinase 2)
- EML2 (EMAP like 2)
- CAMSAP1 (calmodulin regulated spectrin associated protein 1)
- HDGFL3 (HDGF like 3)
- MAP1S (microtubule associated protein 1S)
- KIF21A (kinesin family member 21A)
- MAP2 (microtubule associated protein 2)
- CDH5 (cadherin 5)
- GIT1 (GIT ArfGAP 1)
- HSPA1A (heat shock protein family A (Hsp70) member 1A)
- DRG1 (developmentally regulated GTP binding protein 1)

Identifier: GO:0031110
Parent terms: is a regulation of microtubule cytoskeleton organization
Regulates: regulates microtubule polymerization or depolymerization
Child terms with annotated genes: negative regulation of microtubule polymerization or depolymerization (26); positive regulation of microtubule polymerization or depolymerization (15); regulation of microtubule polymerization (26); regulation of microtubule depolymerization (23)
